# oligosaccharyltransferase complex binding

Organism: Rattus norvegicus
Source: Gene Ontology annotations
Aspect: molecular function
Evidence codes: IBA biological aspect of ancestor; ISO sequence orthology

Binding to an oligosaccharyltransferase complex.

Genes annotated directly (2):
- Tmem258 (transmembrane protein 258): enables, ISO
- Tusc3 (tumor suppressor candidate 3): enables, ISO

Genes annotated directly: enables, IBA (4):
- Tmem258b (transmembrane protein 258 B)
- Tmem258l2 (transmembrane protein 258 like 2)
- Tmem258l3 (transmembrane protein 258 like 3)
- Tmem258l5 (transmembrane protein 258 like 5)

Identifier: GO:0062062
Parent terms: is a protein-containing complex binding
